microRNA set: ACUCCUC
Species: Rattus norvegicus
Database: miEAA, miRBase Seed family mature

microRNAs (1):
rno-miR-483-3p
